mthfd2
Homo sapiens, Harmonizome dataset GeneRIF Biological Term Annotations

methylenetetrahydrofolate dehydrogenase (NADP+ dependent) 2, methenyltetrahydrofolate cyclohydrolase. This gene encodes a nuclear-encoded mitochondrial bifunctional enzyme with methylenetetrahydrofolate dehydrogenase and methenyltetrahydrofolate cyclohydrolase activities. The enzyme functions as a homodimer and is unique in its absolute requirement for magnesium and inorganic phosphate. Formation of the enzyme-magnesium complex allows binding of NAD. Alternative splicing results in two different transcripts, one protein-coding and the other not protein-coding. This gene has a pseudogene on chromosome 7. [provided by RefSeq, Mar 2009] (NCBI Entrez Gene Database, 10797)

Set type: biological term
Association: gene-biological term associations from literature-supported statements describing functions of genes
Measurement: association by literature curation

Genes (4):
- EPHB4 (EPH receptor B4)
- MTHFD2 (methylenetetrahydrofolate dehydrogenase (NADP+ dependent) 2, methenyltetrahydrofolate cyclohydrolase)
- VIM (vimentin)
- WIPF2 (WAS/WASL interacting protein family member 2)
